Organism: Homo sapiens
Source: GenCC gene-disease validity submissions

Genes (1):
- LTBP2 (latent transforming growth factor beta binding protein 2): moderate (autosomal recessive, Ambry Genetics); strong (autosomal recessive, Labcorp Genetics (formerly Invitae)) PMID:19361779 PMID:19656777; definitive (autosomal recessive, G2P) PMID:19361779 PMID:19656777

Disease: microspherophakia and/or megalocornea, with ectopia lentis and with or without secondary glaucoma
Identifier: MONDO:0009633
